Pathway: Short-Chain 3-Hydroxyacyl-CoA Dehydrogenase Deficiency (SCHAD)
Species: Rattus norvegicus
Database: PathWhiz, Enrichment Map gene sets
Identifier: PW000544
Note: members projected from human orthologs

Genes (8):
Acaa2, Acadl, Acads, Acat1, Acss3, Echs1, Hadh, Hsd17b10
